# phospholipase C-activating dopamine receptor signaling pathway

Organism: Gallus gallus
Source: Gene Ontology annotations
Aspect: biological process
Evidence codes: IBA biological aspect of ancestor; IEA electronic annotation

A phospholipase C-activating receptor G protein-coupled receptor signaling pathway initiated by dopamine binding to its receptor on the surface of a target cell, and ending with the regulation of a downstream cellular process, e.g. transcription.

Genes annotated directly (2):
- DRD4 (dopamine receptor D4): involved in, IEA
- GNA14 (G protein subunit alpha 14): involved in, IBA

Identifier: GO:0060158
Parent terms: is a phospholipase C-activating G protein-coupled receptor signaling pathway; is a G protein-coupled dopamine receptor signaling pathway
